GO term: programmed cell death in response to reactive oxygen species
Species: Canis lupus familiaris
Database: Gene Ontology annotations
Description: Cell death resulting from activation of endogenous cellular processes and occurring as a result of a reactive oxygen species stimulus. Reactive oxygen species include singlet oxygen, superoxide, and oxygen free radicals.
Identifier: GO:0097468
Synonyms: PCD in response to reactive oxygen species; reactive oxygen species-mediated PCD; reactive oxygen species-mediated programmed cell death
Parent terms: is a programmed cell death; part of cellular response to reactive oxygen species
Child terms with annotated genes: hydrogen peroxide-mediated programmed cell death (2)
Aspect: biological process
Evidence codes: IEA electronic annotation

Genes annotated directly (1):
- PJVK (pejvakin): involved in, IEA

Further genes annotated to more specific terms (2):
STK25, PDCD10
